microRNA set: ACSBG1
Species: Homo sapiens
Database: miEAA, NPInter mature

microRNAs (2):
- hsa-miR-19a-3p
- hsa-miR-19b-1-5p
